Organism: Homo sapiens
Source: KEA3, KinomeScan library
Content: kinases bound by a drug in KINOMEscan assays

Kinases bound (98):
- DMPK (DM1 protein kinase)
- IGF1R (insulin like growth factor 1 receptor)
- SRPK1 (SRSF protein kinase 1)
- PTK2B (protein tyrosine kinase 2 beta)
- KPCD2
- DYRK1B (dual specificity tyrosine phosphorylation regulated kinase 1B)
- ULK3 (unc-51 like kinase 3)
- STK16 (serine/threonine kinase 16)
- MET (MET proto-oncogene, receptor tyrosine kinase)
- FGFR1 (fibroblast growth factor receptor 1)
- PHKG1 (phosphorylase kinase catalytic subunit gamma 1)
- PHKG2 (phosphorylase kinase catalytic subunit gamma 2)
- BMP2K (BMP2 inducible kinase)
- LTK (leukocyte receptor tyrosine kinase)
- MAP3K9 (mitogen-activated protein kinase kinase kinase 9)
- NEK6 (NIMA related kinase 6)
- STK17A (serine/threonine kinase 17a)
- SIK2 (salt inducible kinase 2)
- MELK (maternal embryonic leucine zipper kinase)
- DCLK2 (doublecortin like kinase 2)
- RPS6KA4 (ribosomal protein S6 kinase A4)
- TXK (TXK tyrosine kinase)
- STK33 (serine/threonine kinase 33)
- SRPK3 (SRSF protein kinase 3)
- DAPK3 (death associated protein kinase 3)
- RPS6KA1 (ribosomal protein S6 kinase A1)
- NUAK1 (NUAK family kinase 1)
- PTK2 (protein tyrosine kinase 2)
- PLK4 (polo like kinase 4)
- FES (FES proto-oncogene, tyrosine kinase)
- RPS6KA6 (ribosomal protein S6 kinase A6)
- BMX (BMX non-receptor tyrosine kinase)
- CLK4 (CDC like kinase 4)
- AURKA (aurora kinase A)
- INSRR (insulin receptor related receptor)
- AURKB (aurora kinase B)
- TNK2 (tyrosine kinase non receptor 2)
- MAPK10 (mitogen-activated protein kinase 10)
- MARK3 (microtubule affinity regulating kinase 3)
- ROCK2 (Rho associated coiled-coil containing protein kinase 2)
- TNK1 (tyrosine kinase non receptor 1)
- AURKC (aurora kinase C)
- M4K3
- MARK1 (microtubule affinity regulating kinase 1)
- MARK4 (microtubule affinity regulating kinase 4)
- TEC (tec protein tyrosine kinase)
- FER (FER tyrosine kinase)
- IRAK3 (interleukin 1 receptor associated kinase 3)
- KPCD3
- CAMK1D (calcium/calmodulin dependent protein kinase ID)
- JAK3 (Janus kinase 3)
- MYO3A (myosin IIIA)
- CSF1R (colony stimulating factor 1 receptor)
- INSR (insulin receptor)
- KPCD1
- DCLK1 (doublecortin like kinase 1)
- MAPK8 (mitogen-activated protein kinase 8)
- KKCC1
- ROS1 (ROS proto-oncogene 1, receptor tyrosine kinase)
- MYLK4 (myosin light chain kinase family member 4)
- CHEK1 (checkpoint kinase 1)
- DAPK1 (death associated protein kinase 1)
- NUAK2 (NUAK family kinase 2)
- TTK (TTK protein kinase)
- AAK1 (AP2 associated kinase 1)
- PGFRB
- RIPK1 (receptor interacting serine/threonine kinase 1)
- ITK (IL2 inducible T cell kinase)
- ULK2 (unc-51 like autophagy activating kinase 2)
- MAPK7 (mitogen-activated protein kinase 7)
- DCLK3 (doublecortin like kinase 3)
- CDK7 (cyclin dependent kinase 7)
- CLK1 (CDC like kinase 1)
- CAMKK2 (calcium/calmodulin dependent protein kinase kinase 2)
- ERBB2 (erb-b2 receptor tyrosine kinase 2)
- FRK (fyn related Src family tyrosine kinase)
- ALK (ALK receptor tyrosine kinase)
- M4K1
- PLK1 (polo like kinase 1)
- NEK7 (NIMA related kinase 7)
- CHEK2 (checkpoint kinase 2)
- ULK1 (unc-51 like autophagy activating kinase 1)
- GAK (cyclin G associated kinase)
- FLT3 (fms related receptor tyrosine kinase 3)
- DAPK2 (death associated protein kinase 2)
- RIOK1 (RIO kinase 1)
- AMPK
- BTK (Bruton tyrosine kinase)
- PIP5K1A (phosphatidylinositol-4-phosphate 5-kinase type 1 alpha)
- RIOK2 (RIO kinase 2)
- BLK (BLK proto-oncogene, Src family tyrosine kinase)
- EGFR (epidermal growth factor receptor)
- EIF2AK4 (eukaryotic translation initiation factor 2 alpha kinase 4)
- ERBB4 (erb-b2 receptor tyrosine kinase 4)
- RIOK3 (RIO kinase 3)
- KIT (KIT proto-oncogene, receptor tyrosine kinase)
- RPS6KA2 (ribosomal protein S6 kinase A2)
- MKNK2 (MAPK interacting serine/threonine kinase 2)

Set: WZ4002
